Hypomagnesemia primary
Homo sapiens, Enrichr library Rare Diseases AutoRIF Gene Lists

Set type: genes associated with a disease
Resource: https://amp.pharm.mssm.edu/geneshot/

Genes (40):
AGA, APRT, ATP13A4, BSND, CA2, CASR, CLCNKB, CLDN16, CLDN19, CNNM2, DBP, DCT, EGF, EGFR, FAM111A, FGF23, FH, FXYD2, GAA, HBA1, HNF1B, IL10, KCNA1, KCNJ10, KRAS,
MAL, NUCLEOLIN, PCBD1, PTH, REN, SARS2, SLC12A3, SLC41A1, SLC41A3, SRI, TLE5, TNF, TRPM6, TRPM7, TRPV5
